GO0032313 regulation of rab gtpase activity
Mus musculus, miEAA, miRWalk GO mature

microRNAs (18):
mmu-let-7b-5p, mmu-miR-136-5p, mmu-miR-149-5p, mmu-miR-17-5p, mmu-miR-190a-5p, mmu-miR-19b-3p, mmu-miR-223-3p, mmu-miR-24-3p, mmu-miR-26a-5p, mmu-miR-301b-3p, mmu-miR-30e-5p, mmu-miR-324-3p, mmu-miR-340-5p, mmu-miR-34b-5p, mmu-miR-425-5p, mmu-miR-541-5p, mmu-miR-758-3p, mmu-miR-9-5p
